Set: helical
Species: Homo sapiens
Database: Harmonizome dataset GeneRIF Biological Term Annotations
Set type: biological term
Association: gene-biological term associations from literature-supported statements describing functions of genes
Measurement: association by literature curation

Genes (143):
ABCA1, ALB, ALK, ANK1, APOA1, APOA2, APOA4, APOC1, APOE, APP, ATG16L1, BAD, BCL2L1, BIRC5, CACNA1C, CAMP, CASKIN1, CASP6, CBY1, CD79A, CD79B, CD80, CDCA8, CDK1, CHMP2A,
CHMP3, COL1A1, COL1A2, COL27A1, COL2A1, COL3A1, CRHR1, CXCL8, CYP17A1, DAXX, DES, DMC1, DNM1, DRD2, DYNLL2, ELSPBP1, ENTPD3, EP300, FABP7, FEN1, FGA, FXYD1, FXYD3, G6PC1, GAPDH,
GBP1, GCG, GCGR, GGA1, GIMAP7, GJA4, GLS, GLUD1, GLUD2, GNAS, GTF2F1, HBG2, HBP1, HCN1, IAPP, IFIT5, IL19, IL6ST, INCENP, INS, IRAK2, IRAK4, KCNA3, KCNE2, KCNK4,
KDM1A, KRTAP8-1, LDB1, LMO2, LRRFIP1, MAPT, MARK1, MMP12, MMP13, MTOR, MXD1, MYD88, NELFE, NFRKB, NHEJ1, NHLH2, NPM1, NUP107, NUP133, OPRK1, ORAI1, PCOLCE, PDE4A, PEX19, PEX3,
PIK3CA, PLN, PLOD2, PLTP, PMP22, PRNP, PSEN1, RAD51, RASSF1, RECQL4, RPA1, SCNN1A, SFTPB, SIVA1, SLC10A1, SLC10A2, SLC1A3, SLC2A1, SLC9A1, SNCA, SNCB, SOD1, SPOP, SPTA1, SPTB,
TAL1, TAS2R1, TCIM, TERF1, TF, TFRC, TICAM1, TIMM10, TIMM9, TLN1, TOR1A, TSHR, VCL, VDAC1, VDR, VIM, XPA, XRCC4
